Organism: Schizosaccharomyces pombe
Source: Gene Ontology annotations
Aspect: molecular function
Evidence codes: IBA biological aspect of ancestor; IEA electronic annotation

Genes annotated directly (1):
- gcs2: enables, IEA; IBA

GO term: glutamate-cysteine ligase catalytic subunit binding
Binding to the catalytic subunit of glutamate-cysteine ligase.
Identifier: GO:0035226
Parent terms: is a enzyme binding
